Organism: Homo sapiens
Source: MSigDB 2026.2.Hs, GO biological process

Members (40):
- ATP6AP2 (ATPase H+ transporting accessory protein 2)
- BMPR1A (bone morphogenetic protein receptor type 1A)
- CD200 (CD200 molecule)
- CD24 (CD24 molecule)
- CD46 (CD46 molecule)
- CHI3L1 (chitinase 3 like 1)
- COL3A1 (collagen type III alpha 1 chain)
- CREB1 (cAMP responsive element binding protein 1)
- FBLN1 (fibulin 1)
- FERMT1 (FERM domain containing kindlin 1)
- FN1 (fibronectin 1)
- FOSL2 (FOS like 2, AP-1 transcription factor subunit)
- FURIN (furin, paired basic amino acid cleaving enzyme)
- GATA6 (GATA binding protein 6)
- HIF1A (hypoxia inducible factor 1 subunit alpha)
- IL13 (interleukin 13)
- IL13RA2 (interleukin 13 receptor subunit alpha 2)
- IL37 (interleukin 37)
- ITGAV (integrin subunit alpha V)
- ITGB6 (integrin subunit beta 6)
- JUN (Jun proto-oncogene, AP-1 transcription factor subunit)
- KLF15 (KLF transcription factor 15)
- LAPTM4B (lysosomal protein transmembrane 4 beta)
- LGALS9 (galectin 9)
- LILRB1 (leukocyte immunoglobulin like receptor B1)
- LTBP1 (latent transforming growth factor beta binding protein 1)
- LUM (lumican)
- MIR149 (microRNA 149)
- MYB (MYB proto-oncogene, transcription factor)
- PTGS2 (prostaglandin-endoperoxide synthase 2)
- SERPINB7 (serpin family B member 7)
- SERPINF2 (serpin family F member 2)
- SMAD3 (SMAD family member 3)
- SMAD4 (SMAD family member 4)
- TGFB2 (transforming growth factor beta 2)
- THBS1 (thrombospondin 1)
- TMEM219 (transmembrane protein 219)
- TSKU (tsukushi, small leucine rich proteoglycan)
- TYROBP (transmembrane immune signaling adaptor TYROBP)
- XCL1 (X-C motif chemokine ligand 1)

Set: GOBP_TRANSFORMING_GROWTH_FACTOR_BETA_PRODUCTION
transforming growth factor beta production
Exact source: GO:0071604
